GO term: cation channel complex
Species: Rattus norvegicus
Database: Gene Ontology annotations
Description: An ion channel complex through which cations pass.
Identifier: GO:0034703
Parent terms: is a monoatomic ion channel complex
Child terms with annotated genes: intracellular cyclic nucleotide activated cation channel complex (7); calcium channel complex (66); potassium channel complex (96); sodium channel complex (30); proton-transporting ATP synthase complex (25); serotonin-activated cation-selective channel complex (2)
Aspect: cellular component
Evidence codes: IBA biological aspect of ancestor; IDA direct assay; IEA electronic annotation; ISO sequence orthology

Genes annotated directly (8):
- Atp5mc2 (ATP synthase membrane subunit c locus 2): part of, IDA PMID:11588987; IEA
- Atp5mc3 (ATP synthase membrane subunit c locus 3): part of, IDA PMID:11588987; IEA
- Pkd1 (polycystin 1, transient receptor potential channel interacting): part of, IEA; ISO
- Pkd1l3 (polycystin 1 like 3, transient receptor potential channel interacting): part of, ISO
- Pkd2l1 (polycystin 2 like 1, transient receptor potential cation channel): part of, IEA; ISO
- Trpc1 (transient receptor potential cation channel, subfamily C, member 1): part of, IBA; ISO
- Trpc4 (transient receptor potential cation channel, subfamily C, member 4): part of, IBA; ISO
- Trpc5 (transient receptor potential cation channel, subfamily C, member 5): part of, ISO

Genes annotated directly: part of, IEA (4):
- Atp5mc1 (ATP synthase membrane subunit c locus 1)
- Atp5mc1l1 (ATP synthase membrane subunit c locus 1 like 1)
- Atp5mc2l1 (ATP synthase membrane subunit c locus 2 like 1)
- Atp5mc2l2 (ATP synthase membrane subunit c locus 2 like 2)

Genes annotated directly: part of, IBA (4):
- Trpc2 (transient receptor potential cation channel subfamily C member 2)
- Trpc3 (transient receptor potential cation channel, subfamily C, member 3)
- Trpc7 (transient receptor potential cation channel, subfamily C, member 7)
- Xndc1n (XRCC1 N-terminal domain containing 1, N-terminal like)

Further genes annotated to more specific terms (203):
Hcn2, Kcnv2, Catsper4, Scn10a, Catsper3, Kcnk2, Ptpa, Scn9a, Atp5mj, Cntnap2, Fkbp1b, ENSRNOG00000066493, Scnn1a, Catsperz, Cnga4, Taf3, Cnga1, Kcnh2, Akap6, Pde4b, Scn2b, Calm3, Trdn, Kcne3, Pde4d,
Atp5pd, Lrrc38, Kcnh1, Cacna1h, Catsperb, Kcnq2, Cacnb3, Scn1a, LOC100361879, Kcnab3, Lrrc26, Hcn3, Kcnb2, Cacnb4, Kcnd1, Hspa2, Dpp10, Mcub, Kcna3, Kcnmb3, Atp5po, Cacna1s, Fkbp1a, Cttn, Catspert,
Kcnma1, Kcns3, Kcnip1, Dpp6, Scn8a, Stac3, Cachd1, Kcnd3, Kcnd2, Nalcn, Htr3a, Unc80, Kcnmb2, Kcnf1, Lrrc55, Kcnj11, Cacna1e, Scn1b, Kcna7, Kcnv1, Kcnj8, Grik1, Trpm4, Scn11a, Kcnc1,
Efcab9, Cacng4, Atp5f1c, Micu1, Cacna1i, Lrrc52, Cacna2d3, Cngb1, Kcnmb4, Akap9, Atp5mg, ENSRNOG00000066253, Cacng6, Slco6c1, Kcnab2, Abcb8, mt-Atp6, Cacna1a, Atp5pf, Cacna1d, Pkd1l1, Cacnb1, mt-Atp8, Hcn1, Kcna4,
Kcna1, Scnn1g, Kcng2, Calm2, Kcnab1, Kcnj5, Kcnip2, Cacna1c, Kcng3, Trpv6, Scnn1b, Unc79, Kcne2, Scn5a, Catsper2, Cacng2, Scn4a, Catsperh, Atp5f1d, Atp5mf, Dlg4, Vamp2, Scn4b, Cnga3, Kcnk1,
Trpv5, Kcnj6, Grik4, Kcnip4, Cacnb2, Micu3, Cacna2d4, Atp5f1b, Cacna1f, Slc5a3, Kcng1, Nalf1, Cnga2, Abcc8, Cacna1b, Ryr2, Kcna10, Kcna5, Gria4, Hcn4, Atp5pb, Kcne5, Snap25, Kcnq3, Cacng8,
Cacng1, Kcnj2, Atp5mk, Kcnc3, Scn2a, Dlg2, Ryr1, Kcnh5, Cngb3, Catsper1, Kcne1, Scn3b, Kcnk4, Scn3a, Amigo1, Atp5me, Kcne4, Kcnq5, Kcnc2, Sestd1, Kcnj9, Kcng4, Catspere, Kcna6, Micu2,
Kcnq1, Kcnip3, Pex5l, Catsperg, Atp5f1e, Lrg1, Grik5, Htr3b, Cacna2d1, Kcna2, Stx1a, Cacng7, Kcnb1, Abcc9, Cacna2d2, Atp5f1a, Kcnj3, Catsperd, Ccdc51, Cacna1g, Calm1, Kcns2, Kcnc4, Mcu, Grik2,
Grik3, Kcns1, Kcnmb1
